WAY-334319
Homo sapiens, Probes & Drugs

Targets (7):
- ALDH1A1 (aldehyde dehydrogenase 1 family member A1): biochemical pActivity 4.4
- CYP2C19 (cytochrome P450 family 2 subfamily C member 19): biochemical pActivity 5.0
- CYP2C9 (cytochrome P450 family 2 subfamily C member 9): biochemical pActivity 5.15
- CYP3A4 (cytochrome P450 family 3 subfamily A member 4): biochemical pActivity 4.85
- FTL (ferritin light chain): biochemical pActivity 4.55
- HPGD (15-hydroxyprostaglandin dehydrogenase): biochemical pActivity 4.45
- RORC (RAR related orphan receptor C): biochemical pActivity 4.85
